Organism: Arabidopsis thaliana
Source: Gene Ontology annotations
Aspect: molecular function
Evidence codes: IBA biological aspect of ancestor; IDA direct assay

Genes annotated directly (1):
- HST: enables, IDA PMID:16989822; IBA

GO term: homogentisate geranylgeranyltransferase activity
Catalysis of the reaction: (2E,6E,10E)-geranylgeranyl diphosphate + H+ + homogentisate = 6-geranylgeranyl-2-methylbenzene-1,4-diol + CO2 + diphosphate.
Identifier: GO:0010356
Synonyms: HGGT activity; homogentisate geranylgeranyl transferase activity
Parent terms: is a homogentisate prenyltransferase activity
